U1 snRNA 3'-end processing
Dictyostelium discoideum, Gene Ontology annotations

Any process involved in forming the mature 3' end of a U1 snRNA molecule.

Identifier: GO:0034473
Synonyms: U1 snRNA 3' end processing
Parent terms: is a snRNA 3'-end processing
Aspect: biological process
Evidence codes: IBA biological aspect of ancestor

Genes annotated directly (3):
- DDB_G0271100 (hypothetical protein): involved in, IBA
- DDB_G0280251 (hypothetical protein): involved in, IBA
- DDB_G0292692 (hypothetical protein): involved in, IBA
